GO term: glyoxylate reductase (NADPH) activity
Species: Candida albicans SC5314
Database: Gene Ontology annotations
Description: Catalysis of the reaction: glycolate + NADP+ = glyoxylate + NADPH + H+.
Identifier: GO:0030267
Parent terms: is a glyoxylate reductase activity
Aspect: molecular function
Evidence codes: IBA biological aspect of ancestor

Genes annotated directly: enables, IBA (5):
CAALFM_C201630WA CAALFM_C208850CA CAALFM_C405390WA GOR1 IFM3
